Organism: Aspergillus nidulans FGSC A4
Source: Gene Ontology annotations
Aspect: biological process
Evidence codes: IBA biological aspect of ancestor; IEA electronic annotation

Genes annotated directly (2):
- ANIA_00189 (RNase P/RNase MRP complex subunit): involved in, IEA
- ANIA_10784 (pentatricopeptide repeat protein): involved in, IBA

Genes annotated directly: involved in, IBA; IEA (4):
- ANIA_06088 (uncharacterized protein)
- ANIA_02437 (Rpp14/Pop5 family protein)
- ANIA_03652 (ribonuclease P protein subunit p40)
- ANIA_04631 (ribonuclease P subunit p20 family protein)

GO term: tRNA 5'-leader removal
Generation of the mature 5'-end of the tRNA, usually via an endonucleolytic cleavage by RNase P.
Identifier: GO:0001682
Synonyms: tRNA 5' leader removal
Parent terms: is a tRNA 5'-end processing
